U6 snRNA (adenine(43)-N6)-methyltransferase activity
Danio rerio, Gene Ontology annotations

Catalysis of the reaction: adenosine in U6 snRNA + S-adenosyl-L-methionine = H+ + N(6)-methyladenosine in U6 snRNA + S-adenosyl-L-homocysteine.

Identifier: GO:0120048
Synonyms: U6 snRNA m(6)A methyltransferase activity
Parent terms: is a snRNA methyltransferase activity
Aspect: molecular function
Evidence codes: IBA biological aspect of ancestor; IEA electronic annotation; ISS sequence or structural similarity

Genes annotated directly (1):
- mettl16 (methyltransferase 16, N6-methyladenosine): enables, IEA; ISS; IBA
